GO term: positive regulation of rRNA processing
Species: Aspergillus nidulans FGSC A4
Database: Gene Ontology annotations
Description: Any process that activates or increases the frequency, rate or extent of rRNA processing.
Identifier: GO:2000234
Parent terms: is a positive regulation of RNA metabolic process; is a regulation of rRNA processing
Regulates: positively regulates rRNA processing
Aspect: biological process
Evidence codes: IBA biological aspect of ancestor

Genes annotated directly (1):
- ANIA_11162 (WD repeat protein): involved in, IBA
